tRNA-uridine aminocarboxypropyltransferase activity
Pseudomonas aeruginosa PAO1, Gene Ontology annotations

Catalysis of the reaction: a uridine in tRNA + S-adenosyl-L-methionine = a 3-[(3S)-3-amino-3-carboxypropyl]uridine in tRNA + S-methyl-5'-thioadenosine + H+.

Identifier: GO:0016432
Parent terms: is a transferase activity, transferring alkyl or aryl (other than methyl) groups; is a catalytic activity, acting on a tRNA
Aspect: molecular function
Evidence codes: IEA electronic annotation

Genes annotated directly (2):
- PA1424 (hypothetical protein): enables, IEA
- PA3606 (hypothetical protein): enables, IEA
